Organism: Homo sapiens
Source: Enrichr library Rummagene transcription factors
Set type: gene sets mined from supplementary tables of open-access papers
Resource: https://rummagene.com/

Genes (45):
FBXO5 KRTAP1-4 KIF2C FILIP1L CCNDBP1 KRTAP1-3 FIP1L1 GUCY1A2 TTK BTG1 NUSAP1 RNF144B KRTAP1-1 E2F8 FAS MAPKAPK3 PLSCR4 PAMR1 MX1 AFAP1L1 GAS2L3 WNT2B MEIS3P1 MEIS3P2 DUSP1
ETS2 MEIS3 H1-0 DKK2 OSBPL3 DUSP10 FOXP1 KRTAP1-5 CDCA7 KNL1 MX2 FABP3 SVIP MBOAT1 ARHGAP11A NRG1 FHL1 FBLN2 DCLK2 ASPM

Gene set: PMC3985196-317853.f1.pdf-26-DLX1 DLX1
Study: PMC3985196
